Organism: Homo sapiens
Source: CellMarker 2.0
Tissue: Scalp
Condition: normal

Marker genes (7):
- CD4 (CD4 molecule): experiment (PMID 31883384)
- CD8A (CD8 subunit alpha): reported as CD8; experiment (PMID 31883384)
- FASLG (Fas ligand): experiment (PMID 34044102)
- GZMB (granzyme B): experiment (PMID 34044102)
- LTB (lymphotoxin beta): experiment (PMID 34044102)
- NCAM1 (neural cell adhesion molecule 1): reported as CD56; experiment (PMID 31883384)
- RAX (retina and anterior neural fold homeobox): experiment (PMID 34044102)

Cell type: Natural killer cell, Scalp
Cell Ontology: CL:0000623
Papers: Profiling the human hair follicle immune system in lichen planopilaris and frontal fibrosing alopecia: can macrophage polarization differentiate these two conditions microscopically?. The British journal of dermatology 2019 (PMID 31883384) | Scalp and serum profiling of frontal fibrosing alopecia reveals scalp immune and fibrosis dysregulation with no systemic involvement. Journal of the American Academy of Dermatology 2021 (PMID 34044102)
